Compound: miglustat
Species: Homo sapiens
Database: DrugCentral

Targets (6):
- MGAM (maltase-glucoamylase): pIC50 5.68; enzyme
- GAA (alpha glucosidase): pIC50 7; enzyme
- SI (sucrase-isomaltase): pIC50 6.3; enzyme
- AGL (amylo-alpha-1,6-glucosidase and 4-alpha-glucanotransferase): pIC50 5; enzyme
- GBA2 (glucosylceramidase beta 2): pIC50 6.64; enzyme
- UGCG (UDP-glucose ceramide glucosyltransferase): inhibitor; mechanism of action; pKi 5.13; enzyme
